Kinase: ERBB4 (erb-b2 receptor tyrosine kinase 4)
Organism: Homo sapiens
Source: KEA3, mentha library
Content: binding partners from mentha

Interacting proteins (73):
CRK, PTPN11, PPM1F, TFAP2A, YAP1, HSP90AA1, LRIG1, CFL1, STAT5A, MTMR9, DLG2, WWP1, PTPRT, ANKS1A, EGFR, ANKS1B, TAB2, ESR1, TAB1, TRIM28, NRG2, GAPDH, PTPRH, DLG3, ABL1,
UBA52, PIK3R2, USP8, NUDCD1, DLG4, SNTB2, GOLM1, RASA1, MDM2, PPM1B, PPM1A, PTPN6, ERBB2, SHC1, TFAP2C, GRIN1, RNF41, ABL2, PTPN12, ILKAP, PIAS4, GRB2, NCOR1, DLG1, PTPRR,
MUC1, ERBB3, HSP90AB1, NCK1, NEDD4, ERBB4, ITCH, NRG1, CBL, SYK, CD44, CRKL, PTPN7, TRO, HDAC6, PIAS3, CDC25C, TP53, WWOX, BYSL, NCK2, EREG, STAT5B
